Set: NCI-H1417
Species: Homo sapiens
Database: Harmonizome dataset COSMIC Cell Line Gene CNV Profiles
Description: disease: carcinoma; classic small cell lung cancer (Cell Line Ontology, CLO_0007994)
Set type: cell line
Association: gene-cell line associations by copy number variation of gene across cell lines
Measurement: copy number variation by microarray

High copy number (5):
- FERMT2 (FERM domain containing kindlin 2)
- GNPNAT1 (glucosamine-phosphate N-acetyltransferase 1)
- STYX (serine/threonine/tyrosine interacting protein)
- DDHD1 (DDHD domain containing 1)
- PSMC6 (proteasome 26S subunit, ATPase 6)

Low copy number (6):
- RTN1 (reticulon 1)
- LRRC9 (leucine rich repeat containing 9)
- CCDC175 (coiled-coil domain containing 175)
- PCNX4 (pecanex 4)
- DHRS7 (dehydrogenase/reductase 7)
- PPM1A (protein phosphatase, Mg2+/Mn2+ dependent 1A)
